# Autosomal Recessive Dyskeratosis Congenita

Organism: Homo sapiens
Source: Rat Genome Database disease ontology annotations
Evidence codes: EXP inferred from experiment; IAGP association of genotype and phenotype

Genes annotated directly (4):
- DCLRE1B (DNA cross-link repair 1B): IAGP from ClinVar PMID:17576681; IAGP from ClinVar PMID:25741868; IAGP from ClinVar PMID:28492532
- NHP2 (NHP2 ribonucleoprotein): EXP from CTD
- NOP10 (NOP10 ribonucleoprotein): EXP from CTD
- WRAP53 (WD repeat containing antisense to TP53): IAGP PMID:21205863

Further genes annotated to more specific terms (10):
- ACD (ACD shelterin complex subunit and telomerase recruitment factor)
- DTNA (dystrobrevin alpha)
- JUP (junction plakoglobin)
- LDB3 (LIM domain binding 3)
- PARN (poly(A)-specific ribonuclease)
- PKP2 (plakophilin 2)
- RTEL1 (regulator of telomere elongation helicase 1)
- SCN5A (sodium voltage-gated channel alpha subunit 5)
- TERT (telomerase reverse transcriptase)
- TP53 (tumor protein p53)

Identifier: DOID:9004373
Synonyms: recessive dyskeratosis congenita
Parent terms: is a autosomal recessive disease; is a dyskeratosis congenita
Child terms with annotated genes: autosomal recessive dyskeratosis congenita 8 (1); autosomal recessive dyskeratosis congenita 1 (2); autosomal recessive dyskeratosis congenita 2 (1); autosomal recessive dyskeratosis congenita 3 (2); autosomal recessive dyskeratosis congenita 4 (1); autosomal recessive dyskeratosis congenita 5 (2); autosomal recessive dyskeratosis congenita 6 (6); Autosomal Recessive Dyskeratosis Congenita 7 (1)
